Organism: Homo sapiens
Source: Harmonizome dataset DISEASES Text-mining Gene-Disease Association Evidence Scores
Set type: disease
Association: gene-disease associations from automated text-mining of biomedical literature
Measurement: association by text-mining

Genes (138):
ALPG ALPP ALPL GGT1 ALB GOT1 GOT2 SLC25A13 LCAT F2 GGT2P SLC22A8 SOD2 GCG OCLN SLCO1A2 TNF CCK GOT1L1 LAP3 CD79A SST HGS CLDN4 AFP
SYP HSD3B7 ALDOC BCHE PHF20 MPO CYP8B1 GUSB EXOC7 SLCO1C1 SLCO4A1 BBS2 IL6 HHAT ALDOB SLC22A6 TTR CAT INS TJP3 ALDOA GRP TJP1 NPPA TES
GPT2 CLDN7 BPI TPGS2 RFX6 GPBAR1 CHGA GPR35 GNAI3 CYP7A1 KRT7 GPX5 GPX4 PPY GPX1 GAST SEC23B GALK1 DNAH8 PCNA PAAF1 PTDSS1 MUC6 NT5E HP
CEACAM1 HPR CYP27A1 IL2RA NTS BAX SCO1 CXCL8 CDH4 CLDN1 GAK MUC2 DHRS9 ADGRL4 EDN1 NCAM1 ASS1 PTPRE SERPINC1 NR1H4 TUBGCP4 AFM MUC5B GPT OPCML
INF2 NF1 CA2 LPA GALT ADRA1D PGRMC1 ENO2 CRP EDA DVL2 SGO1 CASP3 NTM NAAA HOPX KRT20 IL1B UPP1 TGFB1 TLR4 CCL25 ANPEP REN DCLK1
CUTA MIR137 HNF1B CP MASP1 KRAS SHC3 NDUFS4 NPC1 IGLV3-10 GJB6 TFRC SMAD4

Set: obstructive jaundice
